# amoxapine CTD 00005389

Organism: Homo sapiens
Source: Enrichr library DSigDB
Set type: genes related to a drug: targets, kinase assay hits, perturbation signatures and literature links
Resource: http://tanlab.ucdenver.edu/DSigDB/DSigDBv1.0/

Genes (18):
ABCB1, CYP19A1, CYP1A2, CYP2D6, CYP3A4, DRD1, DRD2, DRD3, ESR1, HTR6, HTT, KCNH2, NR3C1, PRL, TDP1, THPO, TP53, VDR
